# polyubiquitin

Organism: Homo sapiens
Source: Harmonizome dataset GeneRIF Biological Term Annotations
Set type: biological term
Association: gene-biological term associations from literature-supported statements describing functions of genes
Measurement: association by literature curation

Genes (65):
ADRM1, APC, ATXN3, BARD1, BRCA1, BRCC3, CDC34, CDH1, CDK2, CYLD, EGFR, GCH1, GCK, H2AC20, H2AX, HDAC6, HSP90AA1, IFIH1, IFNB1, IKBKG, ITCH, KRT18, KRT8, MAP3K7, MDM2,
MET, MYD88, NBR1, NFKB1, OTUB1, PDCD6IP, PRKN, PRNP, PSMD14, PSMD4, RAD23A, RIGI, STUB1, TAB1, TAB2, TAB3, TBK1, TNFAIP3, TNIP1, TP53, TRAF3, TRIM32, TRIM6, UBB, UBC,
UBE2G2, UBE2J2, UBE2K, UBE3A, UBXN1, UCHL1, UCHL5, UIMC1, USP2, USP25, USP37, USP5, USP7, VCP, WRNIP1
